Phenotype: adult olfactory receptor neuron Or23a
Species: Drosophila melanogaster
Database: FlyBase phenotype annotations (phenotypic class, or the anatomical structure affected)
Description: Adult olfactory receptor neuron (ORN) that expresses Or23a (Benton et al., 2025). Its dendrite transduces signals from antennal intermediate sensillum ai2 (Benton et al., 2025). It innervates the antennal lobe glomerulus DA3 bilaterally, fasciculating with the antennal lobe commissure (Kaur et al., 2019). It develops from an Nba precursor (Benton et al., 2025). There are around 15 of these cells per side in females and 18 in males (Grabe et al., 2016).
Identifier: FBbt:00067033
Synonyms: adult ORN Or23a; odorant receptor neuron Or23a; ORN (Or23a); ORN ai2b; ORN_DA3
Parent terms: is a antennal olfactory receptor neuron of intermediate sensillum; is a bilateral antennal lobe receptor neuron

Genes whose perturbation gives this phenotype (2):
- kug (kugelei): kug<ΔICD.3xGFP> PMID:39055932; kug<N103-2> PMID:39055932
- Sema1a (Semaphorin 1a): Sema1a<k13702> (cell non-autonomous, somatic clone) PMID:17224402
